Organism: Rattus norvegicus
Source: Gene Ontology annotations
Aspect: biological process
Evidence codes: IEA electronic annotation; ISO sequence orthology; ISS sequence or structural similarity

Genes annotated directly (2):
- Aim2 (absent in melanoma 2): involved in, IEA; ISO
- Mefv (MEFV innate immunity regulator, pyrin): involved in, ISS; ISO

GO term: pyroptosome complex assembly
The aggregation, arrangement and bonding together of a set of components to form a pyroptosome complex.
Identifier: GO:1904270
Synonyms: ASC pyroptosome assembly; ASC pyroptosome formation; pyroptosome complex formation
Parent terms: is a protein-containing complex assembly
